tripeptidyl-peptidase activity (GO:0008240)
Homo sapiens, miEAA, GO Annotations indirect mature

microRNAs (37):
hsa-let-7b-5p, hsa-miR-124-3p, hsa-miR-130a-3p, hsa-miR-130b-3p, hsa-miR-155-5p, hsa-miR-184, hsa-miR-1915-5p, hsa-miR-2110, hsa-miR-219a-2-3p, hsa-miR-219b-3p, hsa-miR-301a-3p, hsa-miR-301b-3p, hsa-miR-3150a-3p, hsa-miR-3191-3p, hsa-miR-335-5p, hsa-miR-3666, hsa-miR-4271, hsa-miR-4295, hsa-miR-450a-2-3p, hsa-miR-451b, hsa-miR-454-3p, hsa-miR-455-3p, hsa-miR-4671-3p, hsa-miR-4725-3p, hsa-miR-502-5p,
hsa-miR-6499-3p, hsa-miR-6513-3p, hsa-miR-6516-5p, hsa-miR-6716-5p, hsa-miR-6763-5p, hsa-miR-6780b-5p, hsa-miR-6810-5p, hsa-miR-6841-3p, hsa-miR-6857-5p, hsa-miR-7-5p, hsa-miR-877-5p, hsa-miR-92b-5p
